Gene set: PKNOX1
Species: Homo sapiens
Database: Harmonizome dataset JASPAR Predicted Human Transcription Factor Targets 2025
Description: PBX/knotted 1 homeobox 1.  (NCBI Entrez Gene Database, 5316)
Link: https://ncbi.nlm.nih.gov/gene/5316
Set type: transcription factor
Association: target gene-transcription factor associations predicted using known transcription factor binding site motifs
Measurement: association by computational motif search

Genes (2500):
H4C15, HAPLN4, RAPH1, SLC8A2, TNFSF9, TCP10L, ARID3C, GIPR, SH2D3C, SUV39H1, GPR101, PRCD, KRTAP4-8, GRIP2, SLC39A13-AS1, NECTIN2, KLKB1, CADM4, PRSS58, KRTAP10-5, ATAT1, OR8D2, ZNF574, SLC5A5, ITM2C,
PRR20E, IL9R, OR51G1, SLC25A4, H3C7, LDHA, VPS72, HNF1A, LRIF1, CYP4F11, KRTAP10-3, CYP2F1, TRIM49D2, PPAN-P2RY11, NTM, ZNF679, KRTAP4-5, ABHD1, LRRTM4, BAIAP2L2, GLRA3, NIBAN2, AVPR1B, SLC25A15, MARVELD3,
CDC42EP2, KRTAP10-1, NXPH1, RNASE1, LGALS3BP, KHNYN, IGSF23, SLC38A5, OR5W2, CD1E, TIMP1, ARHGEF1, NKPD1, GPHA2, SPATA12, CHURC1-FNTB, HRCT1, ATP1B4, GPR83, KRTAP29-1, CALN1, LINC02893, ASAH2B, PTMS, HSD17B10,
DCD, SP9, SCN4A, KRTAP4-12, MAP3K3, ZNF197, PNKD, ADAM29, SGK3, OR2C1, COL5A2, CRLF2, SLC27A1, KLK10, NRIP2, RAB5C, PROC, KLC3, KLK4, ROPN1, HMOX1, OR2T5, MOSPD3, TTLL10, INSL5,
IFNL2, NCOA1, OR1I1, BUB1B-PAK6, TTLL9, DUSP15, CYB5R2, CEACAM21, ALAS2, LCE7A, LCE4A, TMPRSS2, CALML3, LRRN4CL, TRHR, ANKHD1-EIF4EBP3, KRTAP10-2, CCRL2, ERAP2, OR8G3, ZACN, IFNK, AZIN2, PCDHA6, FOXN1,
CDH19, ANKHD1, GALNT15, RGPD5, DDI2, IL3RA, NLRP10, NECAB3, HAPLN2, PABPN1, CAMTA2, GAPDHS, ASPSCR1, CNN2, XRRA1, SPCS2, GCDH, IGFL1, OTULIN-DT, LRRC55, ZNF776, SERPINB12, LOXL4, SLC38A1, ZDHHC7,
CLDN34, ZNF160, NTRK1, SLCO2B1, RORA, AS3MT, LRAT, CAPSL, FCER2, ACY1, GALNT18, PGLYRP2, MTCH2, SPMIP9, ARGFX, PMF1-BGLAP, CCDC172, KRTAP5-4, ADCY10, DCTN2, MC4R, FBN2, PRIM2, KRTAP4-6, BPY2C,
GPR12, CMC4, CYP3A7-CYP3A51P, AHNAK2, PATE3, CASS4, C2CD5, MRPL53, SYNDIG1, PRKCB, CNOT6, EEA1, DOC2A, EML1, DNAJB5, IL21R, ZNF562, LYZL2, RNASE7, TRMT9B, CAPN8, IFIT5, UCP3, GUCA1B, EML3,
SPIC, CDK20, CLK4, IGF1, CD79B, OR4F29, OR4F21, OR4F16, KRTAP10-6, CXCL10, PKMYT1, ERC2, PADI1, ZNF669, FYCO1, DGCR2, TBC1D15, TNRC6A, ASB11, GRK3, SRMS, SPDYE18, STXBP1, CEP192, NEU3,
RFX4, IL17F, EMP1, CPLX2, LAPTM4B, DNM3, PRAP1, H6PD, SPACA5B, XAGE1A, PRODH2, ZNF461, PRKAR1A, HHLA1, PAEP, CASD1, HPDL, OR13H1, ALDH3B2, ZNF705G, TAB1, AURKAIP1, OR4A5, PRSS53, UBQLNL,
PTPMT1, DOK2, TRIB3, GNLY, PTPRA, LZTS1, TRIM56, GPR37L1, SEPHS2, FLAD1, ZNF236, CYB5R5, TMEM100, PZP, TSHZ2, NUBP2, NDUFV1, CDC42, ZP4, TXN2, BPI, TAB3, BCO2, TMEM131, ASB12,
KRTAP5-11, SLC9C1, BOLA3, ZFPM1, ZNF641, OBP2B, INSRR, ZDHHC22, PAX2, VWA2, F2R, XAGE5, SEZ6L, KRTAP27-1, NXF3, MAGEA10, ACRV1, CEP85L, AP1M1, MKRN2, AADAC, SERTM1, CNTFR, CD300C, CDH15,
NINJ2, KCNG2, DAZAP2, SULT1A2, ANKRD6, DPH1, SKAP2, TTF2, SDF4, CASP8AP2, DHX34, TIPE2, TNFAIP8L2-SCNM1, GAL3ST4, ARRB1, MCAT, WFDC11, ASPHD1, PLEKHG4, TWSG1, PHOX2A, DNAJC6, FAM43A, MYADM, GPR162,
TMC6, OR1J1, SLC2A7, ZNF471, TSPAN32, FAM209A, RNF182, OR51S1, CDCA4, RMDN2, TMPRSS7, IBSP, WFDC9, NPY4R2, CRIPTO3, TRPV1, HRH4, SASH3, NRSN2, DPP10, DCANP1, DGAT2, TINAG, AAR2, GHSR,
RGPD1, TOM1L2, KIAA1755, RNASE9, OR4D1, TMEM108, ZNF395, SPINT4, DPH3, KRT78, CD63, SOS1, VCF1, NGFR, EXOG, CSP2, STAB2, TGFBR1, LINC02610, KRTAP4-11, SERPINH1, CLEC5A, SEC14L3, SYCP3, RIMBP2,
CHST11, ELANE, IL26, CMTM3, SPARC, SIGLECL1, MTHFD1, PDE4DIP, RRP1B, OR13J1, TMEM8B, SLC22A14, SNRNP35, DEFB118, XAGE2, MBD3L2B, VDR, EMB, PATL1, NKX2-6, OR5AU1, VN1R2, STARD6, SLC23A1, PRSS16,
NKAPL, TMPRSS11A, PGPEP1, CDK15, TCTN1, SEPSECS, SORBS2, TARP, OR2T12, GOLGA7, FMO3, ID1, PRR5L, KRTAP11-1, KRTAP19-8, CORO7-PAM16, FAM110A, CLN8, TNRC6B, ZHX3, CNTF, UMOD, ATP5PB, TBC1D26, APOC3,
STK39, CHGA, GGT5, RNF169, METAP1, OR2A42, ALG10B, OPALIN, INPP5J, KMO, RPS5, PCDHA9, FASTKD3, LRRC10B, MYH14, TIGD6, SUCO, SP8, GFY, CYP17A1, PCDHGB2, TOPAZ1, PKNOX2, GPHRA, KRTAP5-2,
ATAD2, SENP6, GOLGA6L6, GOLGA6L1, GOLGA6L24, GOLGA6L26, SSX1, BPNT1, CEACAM5, H2BC4, KRTAP4-1, SLC7A7, HMGXB3, KRTAP12-2, ZNF346, UIMC1, SCIN, MDH1, C4B, C4A, MMAB, NPS, MRGPRX2, RNASEH2A, CNFN,
NECAB2, CHAC2, ZNF44, ZNF100, ERCC1, KRTAP25-1, ZNF626, ZYG11B, GPR32, SMIM31, ZNF823, CASP14, POTEB3, DCUN1D4, ZNF99, WFDC1, RAB27B, ORAI2, DEFB4A, PRRG2, P2RY6, FXYD1, KIF1C-AS1, ZNF680, NPIPB9,
ICAM2, TUBGCP6, TRIM13, CRADD, IL27, EPAS1, LMAN1, SELPLG, OR2M7, AGTR1, MLIP, GALNT1, PMFBP1, PDE4B, PDCD1, VWA7, TRHDE, GPR142, DEFA3, KLHL24, ZNF728, CFAP73, TMEM235, RSKR, BAHCC1,
DUS2, NCF4, MBOAT4, ELF5, GTF2H3, EIF2B1, OVGP1, HIF1AN, RNF138, PBX3, CPA2, KCNMB3, CD27, CSF3R, SLC22A13, HLA-A, DEFA6, S100A7, TENM1, NMUR1, SLC51A, ZDHHC19, MGST2, GABRP, OSBP,
AGPAT1, IL1B, GAST, OR4N4, OR4N4C, UCN2, FGF23, LIX1, OR51B4, LINC02560, GHRH, RHOBTB2, STX3, PARP9, HIVEP2, KRTAP6-1, DKKL1, DNMBP, SNN, AMZ1, MAST2, HEATR9, GPAA1, KCNK15, CPXM1,
DNASE2B, RUNX2, TIMM23B, GUK1, POU4F2, KLK14, KIAA0513, GNB3, PRAMEF11, OR6F1, ARL17B, KLHDC9, SELENOP, CD247, NCR3, BRWD3, NCAPG, SIX3, POLA2, TCEAL1, TMEM145, MS4A1, TMEM107, DNAJB8, DDI1,
UVSSA, SCN1A, OR11G2, ATP11C, DNAJC25, DNAJC25-GNG10, SLC36A1, MT1HL1, CLEC12A, SRP68, CRCP, SPOCK1, IKBKE, ACHE, PDLIM5, ARHGEF18, PRSS37, HSD17B3, SLC26A11, MARCHF2, DEFB126, MRTO4, EMC1, NEDD9, FAM20C,
SUPT16H, DNAJC5, TANK, SMPD4, SLAMF8, HLA-G, SPEM3, SPON1, UGT3A2, LGALS3, EXOSC5, AP2A1, KAT2B, GMIP, MRPL20, OR11L1, YAP1, NMI, CD160, EPX, FOXF2, TMEM14C, ATPAF1, TCEAL6, ZNF707,
HPSE, DDR2, ERGIC1, SSX4B, SMYD1, TPPP2, KLHL33, CLDN15, MRTFB, NBPF19, TANC2, MAGED4, LIMD1, SLC15A3, KCNAB1, ZSCAN9, CLIC5, EPB41L5, TMEM278, RASSF8, WHR1, TMC1, PPFIA1, NLRP2, IGFL2,
DACH2, CD53, ACSM1, ANKRD42-DT, OR6K2, RGS8, UTP20, GNRH1, TNNI3, PISD, TBX22, SNU13, ACSM4, SLC33A1, SEPTIN3, IGFBPL1, TRPV5, FOXP3, RXFP1, UNCX, TCEAL4, OR10G2, PRKCA, ERVV-2, TOR4A,
AK4, SRSF5, PLAUR, STPG1, CTRB1, DDX18, FAM181A, ZNF708, KRTAP19-1, H2AC11, RAB19, ANKRD66, SPRR2A, LRRC7, PPARGC1B, PARVA, TNFAIP1, AGXT, VWA5B1, PCCA, OR4C5, CDHR5, CGRRF1, CRISP2, SPHKAP,
SERPINE1, UBL3, LGALS14, PFN1, MAGEB6, LOC112694756, OR5F1, PABIR3, STXBP5L, PEX2, NUDT10, CYP11B1, TICAM1, DHDDS, PCP4, MCTP2, ALDH9A1, CCDC200, FXYD4, CNTN2, CC2D2B, KCNJ1, C1QTNF1, MRPS9, DIABLO,
TGM3, ZSWIM3, CDC37, ALOX12B, VWA3A, ZFAND6, TMEM71, SLC25A12, METAP1D, OR10P1, AXL, MS4A3, ZNF813, CCAR2, CCL5, EBF2, SAMHD1, FASLG, SPX, CENPW, LRRN3, NLRC5, EREG, USP25, CFC1,
FAM25G, ACTN1, KCTD2, RPH3A, PDPK1, NCOA2, LDHD, IGSF1, CFAP44, RGS9BP, ZNF674, OXT, CHURC1, NAP1L3, KIR2DS2, FST, POLR3GL, ANKRD34A, TAS2R43, TSLIG3A, TMEM252, FATE1, OR52E1, DNAI1, ZSCAN4,
GRM4, ARAP2, FAM90A19, CAV2, MOCOS, MMP12, BMP1, NAPSA, DNAI7, CHMP1B, SSBP2, RPS27A, STK36, RNF25, OR7A10, CNTNAP4, BMAL1, HOXB7, TVP23C-CDRT4, KRABD5, ELP3, CSDC2, NDUFS3, ETDB, COX7B2,
PDE8B, LPCAT3, CFH, CFAP53, UCK2, TMCO1, AGAP4, LYPD6, RPL4, CNOT3, LUZP4, SH2D1A, C1QA, SMCO3, SLC47A1, UBE2U, ZDHHC2, PXMP2, SUCLG1, KIR2DL4, GPR15LG, FMR1NB, PTPRU, PGAP3, GHRL,
GET3, RFX3, ADCK5, LCE1C, GRM6, TNFRSF10C, ITGAE, ZNF665, PREX2, ZDHHC11B, YWHAG, PRSS50, AKR1C2, TMSB4X, KLK6, RNASE3, CASR, TAS2R41, LCE2C, CCR9, TRIM45, PINX1, GSKIP, TAPBPL, FAM3C,
DCTN4, ATP8A2, MMP2, EEF2KMT, FGF13, NES, CLCN7, SOAT2, IDO2, CYP2U1, CNTRL, AKR1C1, ZNF23, MCU, FDXACB1, RNF11, DGKB, COQ4, CLNK, SPRR1B, ADGRE2, CYP7A1, SHOX, AZU1, FXR1,
RNF13, PCDH10, SCGB1D1, DEFB107A, TREML4, LCE2D, XPOT, MUC15, MBLAC1, WDR70, TMEM219, CNEP1R1, ZNF609, ENPP4, KRTAP3-3, SETD7, ATAD1, KLK12, SIRPD, GPRC5A, POLA1, CSTL1, ADIG, SORBS3, ID4,
GRAMD2B, OR14J1, RNF115, BABAM1, AGPS, NFE2L2, KRTAP6-3, ZNF829, ZNF568, TMEM95, EPS8L1, TERF1, NCLN, MTHFR, DLGAP5, ZNF835, PRCP, OR4F17, TMEM150B, ANKRD30B, DCTN6, UGT1A3, PLA2G1B, TRIM40, OR2T8,
PNLIPRP1, GPNMB, KLK2, OR1E1, ZNF709, LIPK, OR51V1, SERPINA12, SCARB2, CCN4, KLHL40, RHOJ, ADGRL3, ITIH5, ACTRT2, FTCD, CEP83, YTHDF2, ADAP2, TEFM, SERPINC1, RNF135, ALDOC, EDN1, STARD3,
ZNF837, AMN1, EDRF1, SNED1, SPRR3, CCDC28A, UGT1A9, BSG, CYLC2, OR2T33, TLR1, TLR6, HNRNPUL1, UGT1A5, GSTA3, PPP2R2B, DLC1, ADORA3, NAT8, DCTN5, PALB2, SLC9B1, TMPRSS11F, ELMOD1, MPP3,
SLC25A33, ADM, KIF18B, TNMD, IFI27L2, CD1C, TEX36, SPATA31H1, SPATA31A1, SLC27A3, CD244, LCE2B, COQ8B, ADGRG7, KRTAP13-2, IL11RA, LGALS7B, ZNF721, NISCH, SMOX, KCTD11, OR2B3, NF2, PDE1A, TRIM6-TRIM34,
METAP2, EPC1, CEP295, MECR, TPRN, NDUFA2, ANAPC15, ARMC3, BICC1, AK3, GPAT2, IL19, TAF11L11, RBM15, SLC16A4, STAM, GABRB1, GABRA4, PLEKHF1, CISH, PPA1, LIN37, HCN3, ZNF354A, LIMS1,
GNAI2, ZDHHC12, FBXO47, TAB2, ST18, RPL18A, LNCOG, SPDYE14, ZBED1, DHRSX, CXCL5, IL37, CLEC4G, FAM236A, ETFB, PPFIBP1, PABPC4L, OR51I1, SNAPC1, ZNF57, MON1A, SLC22A10, PMEL, FBXO40, ZFP28,
UFD1, GLE1, DLGAP3, CCDC121, OR8K5, CLCN1, ADPRH, DPEP2, PTH2, GOLGA6L10, FYB2, PHOSPHO2, CFAP210, DCAF10, CYP4X1, CDKL2, VAMP7, RCAN2, PIK3R3, APOBEC1, NNT, CENPS-CORT, EEF1AKMT4-ECE2, RBCK1, ACO1,
GPRC5D, CFAP95, ZNF804A, SLPI, CHCHD4, TMEM43, TENT4B, PSEN1, OR6C65, HMHB1, USP11, ADGRF1, SCYL3, RAB43, OLFML2A, LPP, ZKSCAN2, NBPF10, KRTAP5-7, DCDC2B, ZNF705A, ZNF225, DEFB4B, TECRL, STEEP1,
PDZD2, CSRP1, SPATA31C1, ZIK1, CCDC198, CRBN, ALDH1B1, TNFRSF9, CCM2, DENND1C, MAPRE2, HYAL2, UPK2, DHFR2, ACTG2, AICDA, COPZ2, PRPF38B, MRPL52, DUSP22, FAM156A, SIGLEC9, MOGAT1, TXK, SNPH,
SYVN1, OR6K6, MFAP3L, NTAQ1, PDYN, SAR1B, TMEM209, PLB1, IER5, BTBD9, SLAMF1, UHRF1, ARRDC5, UVRAG, PRR23D2, PLCH2, ADAM20, CAMLG, HAP1, RBMX2, NOSTRIN, CENPF, UGT1A4, SETD4, KAT6A,
MICU2, SLC44A2, SPATA31D1, SPRYD7, ZNF699, SRC, TCEAL2, ACTR1A, ZNF547, PLSCR5, NT5C1B-RDH14, ACSL6, DHX58, SMIM9, OR1C1, HFE, ZNF563, UGT2B7, SNCB, CCDC97, PRNP, ZNF799, ZNF443, IL31, ZNF564,
ADGRE1, TCEAL7, PI4K2A, DGKZ, PLCG1, ZNF519, NUCB1, CDC42EP1, SLC5A8, ZNF442, SLC11A1, AHSA1, GOT2, LRRC43, EPB41L1, ZNF625, AMPD1, TPM2, CCR3, IDH3G, KHSRP, TFAP2D, ZNF682, DNAJB13, NAA30,
CCDC169, CCDC169-SOHLH2, CLEC4M, CCDC50, RPP21, MAPK10, DNASE2, ZNF676, PRAMEF1, PPM1M, SMN2, SMN1, PRPF38A, NUDT19, ZNF117, ERV3-1, FAM24A, CLEC3B, ZNF444, LCN8, CD19, PROK1, SYT8, PGR, LY6G5B,
TGIF2-RAB5IF, ATP2A1, UBE2D2, YIF1A, STX4, REPS1, TLR5, CRAT, TNNI1, GPR158, ZFP69, FTSJ3, ITGA10, LRRC30, FIS1, PLIN2, CLEC4C, SPATA46, IL4, ACTR1B, SLK, KCNJ14, MYBPHL, CTDSP2, ETS1,
LMNTD2, LRRC3, RBM5, PRR29, CKAP2L, SEL1L, GPX6, SLCO1B1, SWSAP1, RDH5, PATE1, CCNC, FAM90A10, TBCK, ACOX1, TEN1, TMEM125, SVOPL, MAPK8IP3, NBPF6, SLCO1B3, CRYBB2, ALDH3B1, INO80C, PPIAL4C,
SLC9A8, WFDC13, NUPR1, HNRNPAB, CLEC18C, ANO3, TOR3A, SIM1, CFAP141, AVPR2, MYO3A, SPTBN4, GAGE12B, PCF11, TFF3, MOG, ZC3H12A, CCNY, GMNN, KRTAP21-3, CDY1, MTFR1, SLC25A43, EPHX3, RPS6KC1,
ADH1C, KRTAP10-11, CMTM1, DEFB115, PLPP6, KLHL38, C1QBP, CARHSP1, MAGEB1, NODAL, SLC51B, MATN3, PACS2, CHD9NB, CDX2, FKBP2, OR2AE1, ACAP1, GSG1, TMEM156, BDH1, TRPC5OS, SLC6A1, TBX21, APBA3,
DNAI2, SFT2D3, LRTM2, APOL5, OR10V1, FCGRT, VPS50, PCDHGC3, SLC6A18, GABRG2, PPIAL4E, PDSS2, PPP2CB, TMEM174, P3H2, TSACC, ZNF506, LDLRAD1, NUP160, TXNRD1, DMBX1, DEK, UQCRH, SUV39H2, OR5H2,
RTF2, CT83, ZNF879, OR6C68, KIF3B, KPLCE, POLR2F, CRCT1, SERPINB10, MARK1, LRRC18, HEPH, PLAA, APOH, ACSM2B, USP3, FGF1, NTRK2, SLC9A4, UBE2D1, ADGRG3, VPS53, UBC, PAQR5, GOLGA8B,
ADGRE5, SLFN12L, MUC20, SPANXN5, FIP1L1, CTDSP1, MAGEB17, CHRNA5, PNMA3, GCLC, TAF5L, LYPLA2, TRIM64C, UXT, SPATA31F1, ELMO3, CCL24, PSME2, ABCG4, CCDC183, SEMA4F, CD300LD, STAT3, VAMP5, KCTD18,
SCLT1, IRF4, NAPG, ADCY7, AIF1, SEC14L2, TMEM38B, ARMS2, NFE2L3, PAX4, PALMD, ZBTB5, KCNIP3, NUTF2, PIGU, SPNS1, TBC1D31, ACOXL, PRTN3, SPHK1, AKR1C8, PDCD5, OR2J2, EEF2, ZNF365,
CYBC1, KRTAP19-4, INIP, RPS9, HIF1A, LZTS2, PTH1R, GPRIN1, OR5J2, KALRN, TRIM7, SPINK9, PRAMEF2, MTX1, ZNF706, DDHD2, MUC5AC, HOXA1, RPS21, ZNFX1, BARX2, BCKDHA, CFAP144, CD3D, HSD11B2,
CYP2D7, MFAP5, VILL, DRP2, SLC28A3, RASSF7, RPS28, NDUFA7, GSTM1, KLF7, RCN1, LONP2, TNFSF11, ARRB2, PTDSS2, SLC37A3, ASPG, CDR2, ACTBL2, CAMK2A, B3GNT5, S1PR1, GEMIN4, BRS3, DENND1A,
INSIG1, OR5B17, AEN, PGGHG, SPRYD3, ZNF79, BEND5, TM4SF20, TMEM267, PPP1R1B, DMAC1, SLC25A13, CEP20, TNFRSF6B, RNF223, INHBC, CCDC196, CPZ, KRABD4, GRPEL2, TREX1, RNF103-CHMP3, SLC25A20, RNF227, MUC16,
HIGD1B, ARSI, ODF1, SLC35F3, RAB12, ARRDC2, SELENOT, MED21, CYP2C18, LEMD3, CLEC4A, OR14L1, FAM236C, B4GALNT2, NDUFAF4, ADGRD1, FAM236B, KCNA1, SLCO1A2, RSPRY1, PSME3IP1, KCNK16, CES5A, PGAP4, PPCDC,
INSL4, MTFR1L, KLLN, MLDHR, FAM234A, RNF111, GIPC3, BAIAP2L1, SLC9A2, LAMA2, FMOD, OR6C76, EPHB3, GMCL1, TGDS, ESPL1, IER3, GPR62, ZNF22, DROSHA, FAM9B, SLC8A3, RFC3, BTBD10, SGCZ,
PLA2G10, LCN12, SDSL, OR51G2, GPR160, USP17L2, USP17L7, SIRT6, ANKRD24, DDO, ADH7, RO60, CREB5, TENT2, SNTN, OR4N2, TIMM17B, SERF1A, SERF1B, LETMD1, ADAM11, UHMK1, KRTAP7-1, SP3, SAYSD1,
DCAF15, TXNDC2, DOHH, TARM1, LIPN, TMEM98, PSD3, SUGP2, PLA2G15, OR14A16, AKAP14, CCR1, SHC4, PLCD1, ALLC, DDX54, PLXNA3, MAT2B, GDI2, HMGB3, SLC5A2, EVPLL, NDUFA6, OR5M8, ARHGAP1,
GOLGA6A, RPL15, LONP1, GJA8, CFAP74, SEMA6D, TPCN1, DRC10, AK1, PDE4C, AGA-DT, ATXN7L2, PLIN5, AQP8, DEFA1B, DEFA1, S100A8, GXYLT1, FBXL6, TELO2, CLHC1, GRAMD1C, ZNF41, OSTN, EIF2A,
OR8K3, ANGPTL8, PNLDC1, SOCS4, S100A14, NPTN, TAFA3, ANGPTL5, SLC48A1, RXRA, PRR19, GSX2, ASIC5, FFAR3, RPS6KL1, APBA1, P4HA1, FANCE, NPIPB6, ETDC, LPCAT2, PCDHGA6, FICD, SPATS1, RUMY4,
EMC9, EFCAB9, DNAJB6, BEST4, PPP1R14D, SARNP, FAM3D, PLPPR4, CBY2, MST1R, MARCO, SCP2D1, HYCC1, TBATA, CFLAR, IQCF3, CRHBP, OXNAD1, STAP2, URM1, BMPR1A, APOBR, PSMC3IP, FOXO1, ISY1-RAB43,
RAB14, TTC4, SLC60A2, NKD2, TREH, OGFR, PMP2, PRAMEF26, RACK1, ADSL, ZBTB32, VAV1, SLC41A1, KIF3C, DDB2, HCCS, CEACAM16, SPRR2D, ST3GAL4, RGSL1, PIMREG, AK2, CCT3, ACER1, PDCL,
TNIP1, GRB7, ZNF212, ADORA1, SPACDR, DRAP1, STAC3, OR2B2, SLC17A8, HECW2, ASAH1, LGALS9C, LRRC28, GJC3, ZNF730, TMSB10, ARHGEF2, EXOSC4, SBK1, LRP5, LACTBL1, TBP, HTR3C, ADAMTS13, MINDY2,
TGM7, NME2, HMOX2, KIAA2012, PTPN18, SPRR1A, NLRP1, KIF22, LRRC74A, ANGEL1, PSMA8, TRIM4, OR1M1, CD300LF, SMC6, RIIAD1, GABPB2, CDC42SE1, KLHL13, NMRK2, ING3, MASP1, GMPPA, SLC20A2, PDE6C,
RAB4A, SERPINA6, TRIM69, SNX22, NDST4, SBF1, SCG2, BTN3A1, LTBP3, HLA-DRA, SLC5A11, CSTPP1, PSMB10, SIGLEC6, SH3GL3, REG3A, HDAC1, PLN, SRPK2, MYH2, OR5AC2, ZMYND12, PPCS, TET2, OR7D2,
NOL6, RPN2, SEMA6C, URI1, FOXG1, UFC1, ZNF579, DYDC2, OR52K1, UBR2, SSTR1, CD72, APBB1IP, ETHE1, FAM174B, AHRR, DUSP18, CASP8, OR9Q1, WDR82, FABP7, MESD, DOCK3, NPIPB7, HDHD2,
ZNF510, SLC18B1, MLLT3, KLHL10, CAMK2N1, OR52K2, IFT20, SCGN, OR10G6, FOXL3, LHFPL1, HSDL2, LIPG, MED4, OR1E2, SSBP1, DNAJC18, MRAS, PCDHA10, DPF1, RASGRF2, LYSMD1, PLEKHJ1, TNKS, PRAMEF4,
CRAMP1, SLC6A5, UQCRC2, HAUS7, SLA2, FGF16, NME1-NME2, GAL3ST1, DRC3, NANOS2, CFHR1, UNC93A, ABHD2, MFN2, HOXB8, FPR2, GGACT, FUT1, LPXN, FNBP1L, TGM2, PRORP, CCDC13, IFT140, STIM1,
HLA-DQB2, CYP11B2, FTO, CNN1, ERCC5, UACA, FAM162A, GPR152, TRIM26, ACE, ASGR2, EPDR1, TAGAP, HEPHL1, MED29, PAF1, LIX1L, MTIF3, TRIM32, TTLL6, LIN7B, ACY3, NR1I3, CLTC, NDUFA12,
KCNN4, STK4, SBSPON, NPRL3, MLF1, PNMA8B, KIF11, IDE, SLC7A6, BSND, CAMSAP3, FBF1, RD3L, MAPK13, EFCAB3, PCDHGA5, SND1, FBXW10, SEMA5A, SLC17A4, PPP3CA, SPATA19, SELE, MMP28, ARF6,
SMCR8, GALP, SNX16, GZMH, HOXC12, TPGS1, CFAP157, STIP1, NGDN, SH2D1B, GALK1, TM4SF19, FSD2, TAFA4, DNAJC9, FHIT, COLEC11, ANGPTL4, OPA3, DOP1B, CYLD, SIGLEC11, DDX56, SGPP2, CSGALNACT2,
HLA-DPA1, KIF18A, ANGPTL7, TIMMDC1, RHOD, RTBDN, KRTAP2-3, UBXN8, TMPRSS6, SPRY1, ZRSR2, RAB21, FZD1, EIF5B, WFS1, PHKG2, CDK18, TAS2R16, NAALADL1, ALDH1A1, SUPT3H, NBPF3, NOX4, PBXIP1, OR4X1,
ACOT4, ATMIN, DENND3, PHLDB1, TNFRSF14, EXOSC3, FAM111B, AP4B1, IFT81, ZNF827, SFXN1, HYLS1, VTCN1, TRIM64, PKIB, SERINC1, NEIL1, IQCK, BRMS1L, COPS3, NDRG4, COX18, MVB12A, BST2, SMIM20,
OPRM1, SNX20, AZGP1, ZCCHC2, RHCG, OPN1SW, TSSC4, DAO, CD300E, CLCN6, ERICH4, NRK, RNF220, APOA4, PAPOLG, PRKCI, SPATA32, GLB1L3, SPMIP5, TSC22D3, DENND2A, GSK3A, ZNF853, HSD17B7, DKK2,
CWF19L2, USB1, CA1, OR8J1, ZBTB17, POLR2E, PENK, DPY19L3, SLC13A5, SLTM, TSBP1, OR2L8, FAM149A, DUSP11, TCEAL9, BLVRA, NOX3, PNPLA5, OPCML, SEM1, ST3GAL6, DNAJC14, SLC5A1, NCMAP, RALGPS2,
KCNE4, OR52I1, IPO13, TMEM109, HSPB2, SLC38A11, GTSE1, CABLES2, TEKTIP1, ZBTB8B, TBPL1, CCL19, MPZL3, CBX7, JAKMIP3, RAD51AP2, GRIA2, KRT12, QARS1, VWC2, IRF5, PELI3, DCTD, MOBP, CA8,
MT1G, ITGAX, RDH16, AVPI1, TRAPPC6B, C1D, CYRIB, PFDN6, TMEM72, NGRN, COL4A5, TSNAX, CPNE4, OR6M1, MYB, FAIM2, NPIPB12, NICOL1, ELOA2, ENDOG, HYAL3, NAA80, RAP1A, DSPP, GIT2,
ZNF488, OR51E2, OR51C1, DCX, GPR119, CNOT4, RABIF, ADD1, ZNF701, SNX8, RNF7, ATRN, PIGR, CDKL1, CKLF, TK2, CKLF-CMTM1, SOX8, LMF1, SCARA5, OR2B6, CHID1, POLR3C, PCGF2, FAM149B1,
TBL1X, SPANXA1, IFT43, TAS2R9, MAPRE3, IL38, OR2I1, MPG, SNX27, RHBDD1, GOLT1A, DDX53, GLYATL1, DPH6, PCDHA3, MYL3, EIF3G, SEC13, IL18BP, UTP4, UBE2J1, EDA2R, ZMAT2, PIK3R1, KRTAP8-1,
SNAP29, PLXNA1, FBXL19, VPS13A, BRIP1, TRIM42, SMKR1, GIPC1, ARHGAP19, BPIFA1, HACD1, NDST1, IL17C, PRPSAP2, GPR20, STX1B, MDFIC, MERTK, CLEC4F, TXNL4A, FAM3B, CNNM1, OR4Q3, FBXO25, NEGR1,
LCE1B, AWAT1, RBM3, FOXI1, TLR9, CHEK1, RSPO1, CLDN8, PCDHGB7, RBMY1D, STK38, IDNK, CENPN, HBG1, GOSR1, WRAP53, CCDC179, SNAI3, TDRKH, DFFB, OR6B1, LRP10, SLC16A9, SGCA, OXER1,
RNF144B, VENTX, SLC39A11, OR52W1, AGAP5, AGAP9, SLC25A23, HSD17B12, PRKD1, VWA5A, OR9A4, HEATR5B, GPATCH11, OR56B2, UNG, CLDN6, ADGRL2, RALGPS1, SRFBP1, MARK2, MOCS1, PXDNL, GATAD1, DPAGT1, GPCPD1,
KIAA1549L, SHQ1, TNF, CALB1, KLHL12, RPL23A, RAB34, DCLK2, EXTL2, SLC30A7, SLC10A4, CYP3A5, BCKDHB, OR14A2, ANKRD35, CLCN3, NEK1, PLAC9, EYA2, CRABP2, HMGCR, KDM2B, HESX1, APPL1, ALX1,
INTS11, AP2A2, SEMA3E, LINC02210-CRHR1, OR10J1, HOOK3, CASP7, NUFIP2, APOBEC3C, VNN2, MT1B, GLRB, SLC22A11, PSMB9, C1QTNF4, STEAP2, KCNV1, KCNJ4, RAB17, LPL, SFPQ, LTA4H, RASAL2, SCYGR3, TSKU,
GPR148, PARG, OR1L8, CCDC82, JRKL, ADORA2A, PALS2, DNAJB4, SCCPDH, KIF5B, TAF5, GNG13, FAM170B, MAGI1, RIPOR3, CCNYL1, CDIN1, CPAP, PIKFYVE, PEBP4, WARS1, KRTAP19-7, MED31, FURIN, MRPL30,
OR8J3, LRCOL1, PRAM1, PRSS23, HOXD4, GDAP1L1, RYBP, OXLD1, CCDC137, ATG2B, UBXN2B, SCARF1, OR1A1, SNRPA, RPL10A, SSBP4, BCL2L14, BCR, SERPINA9, KRTAP23-1, IQCF1, SMPDL3A, LARP1B, XK, RBP4,
MRFAP1, YWHAB, TAS2R31, APOBEC3H, IL1A, FCGR2C, INS-IGF2, INS, PGC, WFDC12, IQCJ-SCHIP1, STH, SFR1, ZNF765, HSPG2, DEDD, UBE2E1, ANXA8L1, OXSR1, PRB2, ATP6V0B, ITPKC, PRAMEF6, PSMB7, EFHC1,
INTS8, NOVA1, UGT2A3, KAT14, HPCAL4, TMC2, PROZ, BCL2L2, LRRC17, TRAK2, TOB1, VSTM2B, CPNE2, IL6ST-DT, BTN2A1, ROPN1B, TJP1, CLEC4D, SLC52A1, TOP3A, GAD1, GPR137, GNAI3, GRIFIN, CCDC12,
CD70, CWC15, GPC3, BNIP3L, NOL3, USP26, TRUB2, ARAF, TRPC5, RTL4, SYNE2, INPP5D, VWC2L, CTU1, NSRP1, DCLRE1B, TTK, DUSP12, ZCWPW2, KRTAP10-4, RPP14, HTD2, MIIP, POLR1D, ADCK1,
PLAAT4, PLPP5, NAGLU, ZNF133, OR10C1, REXO2, CUZD1, RXRB, SLC49A3, SPATA24, NUDT15, ABCG1, OR4K2, MRI1, KCNN1, IQCJ, COX7B, EVI2B, PRDX2, THSD8, PLS1, KIAA0040, TMEM121, MYL10, GPX5,
POU3F2, TEKT2, TBC1D22B, GPR4, REV3L, HSFX1, CDCA8, AIRIM, OR10T2, FOLR2, RWDD3, GANAB, SPC25, POU2AF2, RFPL1, PLAAT3, STOX1, OR8U3, MPZ, ASIC2, ALKBH8, LMAN1L, SLC4A9, CALCR, ASCC3,
PDIA4, PIGF, PYGB, CPSF6, MRPL14, CRACR2A, PBX2, RAB38, SACK1G, MAP1LC3C, CMTM7, MANBAL, WDR81, KRTAP19-2, MAPRE1, TRIM54, MPP2, RNF10, ZNF267, CT47C1, ARR3, PLCXD2, NAV2, MED7, STOML3,
ZNF831, PRL, ZNF33B, TLK2, SH3D19, RAB39B, TMEM17, MRPL9, P4HA3, CHAMP1, SRRM5, UGT2B4, MRGPRD, TPM3, DOLPP1, HPX, REELD1, CCZ1B, CELF1, THRA, SAP25, ODF2, GLI3, LY9, STAT6
